Organism: Homo sapiens
Source: DisGeNET, all sources
Class: Disease or Syndrome

Score below 0.1, mostly text-mined (7):
- ACHE (acetylcholinesterase (Yt blood group))
- GLI3 (GLI family zinc finger 3)
- HADHB (hydroxyacyl-CoA dehydrogenase trifunctional multienzyme complex subunit beta)
- IL4 (interleukin 4)
- IL13 (interleukin 13)
- IL17A (interleukin 17A)
- REN (renin)

Disease: Crossed Polydactyly, Type I
UMLS: C1868112
